ZNF638 (Homo sapiens): relations recorded in curated interaction databases

ZNF638 interacts with ADAR (BioGRID) [PMID 32433965]; ADARB1 (BioGRID) [PMID 32433965]; AFDN (IntAct/BioGRID) [PMID 27173435]; AGAP1 (IntAct/BioGRID) [PMID 27173435]; ANKRD34A (IntAct/BioGRID) [PMID 27173435]; ANKRD50 (BioGRID) [PMID 33961781]; APEX1 (BioGRID) [PMID 28986522]; APOBEC3D (IntAct/BioGRID) [PMID 28514442, 33961781]; ARL2 (BioGRID) [PMID 35844135]; ARL4D (BioGRID) [PMID 35844135]; ARL8B (BioGRID) [PMID 35844135]; ATF1 (BioGRID) [PMID 35271311]; ATG13 (BioGRID) [PMID 35271311]; ATG16L1 (BioGRID) [PMID 30196744]; BHLHA15 (IntAct/BioGRID) [PMID 28514442, 33961781]; BMI1 (BioGRID) [PMID 24457600]; CALCOCO2 (IntAct/BioGRID/HPRD) [PMID 16189514]; CAMSAP2 (IntAct/BioGRID) [PMID 27173435]; CAND1 (IntAct/BioGRID) [PMID 21145461]; CBY1 (IntAct/BioGRID) [PMID 27173435]; CCAR2 (BioGRID) [PMID 35831314]; CCDC59 (IntAct/BioGRID) [PMID 28514442]; CCDC85B (IntAct/BioGRID/HPRD) [PMID 16189514]; CCNF (BioGRID) [PMID 33729478]; CDC25B (IntAct/BioGRID) [PMID 27173435].
ZNF638 interacts with CDC25C (IntAct/BioGRID) [PMID 27173435]; CDC5L (IntAct/BioGRID) [PMID 20467437]; CDK16 (IntAct/BioGRID) [PMID 27173435]; CDK9 (BioGRID) [PMID 26209609]; CFTR (IntAct) [PMID 36012204]; CGN (IntAct/BioGRID) [PMID 27173435]; CHCHD2 (BioGRID) [PMID 33961781]; CHD4 (BioGRID) [PMID 28977666]; CIT (BioGRID) [PMID 31586073]; CLEC3A (IntAct/BioGRID) [PMID 28514442, 33961781]; CLK2 (IntAct/BioGRID) [PMID 28514442, 33961781]; CLK3 (IntAct/BioGRID) [PMID 28514442, 33961781]; CPSF6 (BioGRID) [PMID 35271311]; CUL7 (BioGRID) [PMID 24711643]; DCLK1 (IntAct/BioGRID) [PMID 27173435]; DDX23 (BioGRID) [PMID 34079125]; DDX50 (BioGRID) [PMID 33961781]; DDX54 (BioGRID) [PMID 33961781]; DENND1A (IntAct/BioGRID) [PMID 27173435]; DENND4A (IntAct/BioGRID) [PMID 27173435]; DENND4C (IntAct/BioGRID) [PMID 27173435]; DEPDC1B (IntAct/BioGRID) [PMID 27173435]; DHX40 (BioGRID) [PMID 34079125]; DHX8 (BioGRID) [PMID 34079125]; DNM2 (IntAct) [PMID 32814053].
ZNF638 interacts with DOT1L (BioGRID) [PMID 35850772]; E4F1 (IntAct/BioGRID) [PMID 28514442]; EDC3 (IntAct/BioGRID) [PMID 27173435]; EED (BioGRID) [PMID 24457600]; EFEMP2 (IntAct/BioGRID/HPRD) [PMID 16189514]; EFTUD2 (BioGRID) [PMID 28515276]; EIF4E (BioGRID) [PMID 35831314]; EIF4E2 (IntAct/BioGRID) [PMID 27173435]; ELAVL1 (BioGRID) [PMID 19322201]; ESR2 (IntAct) [PMID 21182203]; EWSR1 (BioGRID) [PMID 29884807]; EZH2 (BioGRID) [PMID 24457600, 30779601]; FAM110A (IntAct/BioGRID) [PMID 27173435]; FAM110B (IntAct/BioGRID) [PMID 27173435]; FAM53C (IntAct/BioGRID) [PMID 27173435]; FANCD2 (BioGRID) [PMID 31180492]; FEZ1 (IntAct/BioGRID) [PMID 28514442]; FGFBP1 (BioGRID) [PMID 33961781]; FHL2 (BioGRID/HPRD) [PMID 11813260]; FUS (BioGRID) [PMID 35271311]; G3BP1 (BioGRID) [PMID 26777405]; GAB2 (IntAct/BioGRID) [PMID 27173435]; GABARAPL2 (IntAct) [PMID 20562859]; GATA1 (IntAct/BioGRID) [PMID 35140242]; GATA4 (BioGRID) [PMID 35182466].
ZNF638 interacts with GDAP1 (IntAct) [PMID 32814053]; GIGYF1 (IntAct/BioGRID) [PMID 27173435]; GIGYF2 (IntAct/BioGRID) [PMID 27173435]; GNLY (BioGRID) [PMID 33961781]; GRHL1 (IntAct) [PMID 35013237]; GTF2F2 (IntAct) [PMID 20195357]; GTF3C2 (IntAct/BioGRID) [PMID 28514442, 33961781]; GTF3C4 (BioGRID) [PMID 33961781]; H1-4 (BioGRID) [PMID 33961781]; H1-7 (BioGRID) [PMID 33961781]; H2AB2 (BioGRID) [PMID 33961781]; H2AB3 (BioGRID) [PMID 33961781]; H2AC4 (BioGRID) [PMID 27248496]; H2AC8 (BioGRID) [PMID 27248496]; H2BC21 (BioGRID) [PMID 35271311]; H3C1 (IntAct/BioGRID) [PMID 29568061]; H3C10 (IntAct/BioGRID) [PMID 29568061]; H3C11 (IntAct/BioGRID) [PMID 29568061]; H3C12 (IntAct/BioGRID) [PMID 29568061]; H3C2 (IntAct/BioGRID) [PMID 29568061]; H3C3 (IntAct/BioGRID) [PMID 29568061]; H3C4 (IntAct/BioGRID) [PMID 29568061]; H3C6 (IntAct/BioGRID) [PMID 29568061]; H3C7 (IntAct/BioGRID) [PMID 29568061]; H3C8 (IntAct/BioGRID) [PMID 29568061].
ZNF638 interacts with H4C1 (BioGRID) [PMID 30804502]; H4C11 (BioGRID) [PMID 30804502]; H4C12 (BioGRID) [PMID 30804502]; H4C13 (BioGRID) [PMID 30804502]; H4C14 (BioGRID) [PMID 30804502]; H4C15 (BioGRID) [PMID 30804502]; H4C16 (BioGRID) [PMID 30804502]; H4C2 (BioGRID) [PMID 30804502]; H4C3 (BioGRID) [PMID 30804502]; H4C4 (BioGRID) [PMID 30804502]; H4C5 (BioGRID) [PMID 30804502]; H4C6 (BioGRID) [PMID 30804502]; H4C8 (BioGRID) [PMID 30804502]; H4C9 (BioGRID) [PMID 30804502]; HDAC1 (BioGRID) [PMID 35831314]; HDAC4 (IntAct/BioGRID) [PMID 27173435]; HDAC7 (IntAct/BioGRID) [PMID 27173435]; HECW2 (BioGRID) [PMID 24163370]; HNRNPA1 (IntAct/BioGRID) [PMID 26496610, 34079125]; HNRNPL (BioGRID) [PMID 28611215]; HOOK2 (IntAct/BioGRID/HPRD) [PMID 16189514]; HSPA8 (BioGRID) [PMID 35831314]; HSPH1 (BioGRID) [PMID 35831314]; IFI16 (BioGRID) [PMID 25693804]; INPP5E (IntAct/BioGRID) [PMID 27173435].
ZNF638 interacts with JPH4 (IntAct/BioGRID) [PMID 28514442, 33961781]; JUN (IntAct) [PMID 25609649]; KCTD3 (IntAct/BioGRID) [PMID 27173435]; KIF13B (IntAct/BioGRID) [PMID 27173435]; KIF14 (BioGRID) [PMID 31586073]; KIF1C (IntAct/BioGRID) [PMID 27173435]; KIF20A (BioGRID) [PMID 31586073]; KIFBP (IntAct/BioGRID/HPRD) [PMID 16189514]; KLF15 (IntAct/BioGRID) [PMID 35140242]; KLF8 (IntAct/BioGRID) [PMID 35140242]; KRT15 (IntAct/BioGRID/HPRD) [PMID 16189514]; KRT19 (IntAct/BioGRID/HPRD) [PMID 16189514]; KRTAP4-12 (IntAct/BioGRID/HPRD) [PMID 16189514]; KSR1 (IntAct/BioGRID) [PMID 27173435]; LARP1 (IntAct/BioGRID) [PMID 27173435]; LGR4 (BioGRID) [PMID 24639526]; LIMA1 (IntAct/BioGRID) [PMID 27173435]; LIN28A (BioGRID) [PMID 33961781]; LPIN3 (IntAct/BioGRID) [PMID 27173435]; LRFN1 (IntAct/BioGRID) [PMID 27173435]; LRRK2 (IntAct) [PMID 31046837]; LUC7L (BioGRID) [PMID 26186194, 33961781]; MAGI1 (IntAct/BioGRID) [PMID 27173435]; MALL (BioGRID) [PMID 33961781]; MAP1LC3A (IntAct) [PMID 20562859].
ZNF638 interacts with MAP1LC3B (BioGRID) [PMID 31006538]; MAP3K21 (IntAct/BioGRID) [PMID 27173435]; MAPKAP1 (IntAct/BioGRID) [PMID 27173435]; MAPKAPK2 (BioGRID) [PMID 33961781]; MAST3 (IntAct/BioGRID) [PMID 27173435]; MATR3 (IntAct/BioGRID) [PMID 26496610, 29884807]; MED4 (IntAct/BioGRID) [PMID 25281560]; MELK (IntAct/BioGRID) [PMID 27173435]; MEN1 (BioGRID) [PMID 35850772]; MPHOSPH8 (IntAct/BioGRID) [PMID 26496610]; MRPS17 (BioGRID) [PMID 33961781]; MYC (BioGRID) [PMID 29467282, 36424410]; MYCN (BioGRID) [PMID 35013218]; MYO6 (IntAct/BioGRID) [PMID 29467281]; NAA40 (BioGRID) [PMID 33916271]; NADK (IntAct/BioGRID) [PMID 27173435]; NAV1 (IntAct/BioGRID) [PMID 27173435]; NEIL1 (BioGRID) [PMID 33961781]; NELFCD (BioGRID) [PMID 21988832]; NEUROG3 (IntAct/BioGRID) [PMID 28514442, 33961781]; NF1 (IntAct/BioGRID) [PMID 27173435]; NOL9 (IntAct/BioGRID) [PMID 28514442, 33961781]; NPM1 (BioGRID) [PMID 33961781]; NUP35 (BioGRID) [PMID 32344865]; OBSL1 (BioGRID) [PMID 24711643].
ZNF638 interacts with PASK (BioGRID) [PMID 24778252]; PHLDB2 (IntAct/BioGRID) [PMID 27173435]; PLEKHA4 (BioGRID) [PMID 31091453]; PLEKHA5 (IntAct/BioGRID) [PMID 27173435]; PLEKHA7 (IntAct/BioGRID) [PMID 27173435]; PLSCR1 (IntAct/BioGRID/HPRD) [PMID 16189514]; PPM1H (IntAct/BioGRID) [PMID 27173435]; PPP1CB (IntAct/BioGRID) [PMID 26496610]; PPP1CC (IntAct/BioGRID) [PMID 26496610, 30344098]; PRC1 (BioGRID) [PMID 31586073]; PRKCB (IntAct/BioGRID) [PMID 31980649]; PRM2 (BioGRID) [PMID 33961781]; PSMC1 (BioGRID) [PMID 35831314]; PTPN14 (IntAct/BioGRID) [PMID 27173435]; PURA (BioGRID) [PMID 22939629]; RAB3IP (IntAct/BioGRID) [PMID 27173435]; RAD18 (BioGRID) [PMID 31076518]; RAD51AP2 (IntAct/BioGRID) [PMID 30021884]; RARA (BioGRID) [PMID 33961781]; RASAL2 (IntAct/BioGRID) [PMID 27173435]; RB1 (BIND) [PMID 12629508]; RBFA (IntAct/BioGRID) [PMID 28514442]; RBM14 (BioGRID) [PMID 35271311]; RBM4B (BioGRID) [PMID 33961781]; RECQL4 (BioGRID) [PMID 29229926].
ZNF638 interacts with RNASEH1 (BioGRID) [PMID 33961781]; RNF2 (BioGRID) [PMID 24457600]; RNF43 (BioGRID) [PMID 34702444]; RNH1 (BioGRID) [PMID 35831314]; RPA1 (BioGRID) [PMID 24332808]; RPA2 (BioGRID) [PMID 24332808]; RPA3 (BioGRID) [PMID 24332808]; RPL10 (BioGRID) [PMID 33961781]; RPL13 (BioGRID) [PMID 33961781]; RPL17 (BioGRID) [PMID 33961781]; RPL4 (BioGRID) [PMID 33961781]; RPS3 (BioGRID) [PMID 33961781]; RPS9 (BioGRID) [PMID 33961781]; RPTOR (IntAct/BioGRID) [PMID 27173435]; RTKN (IntAct/BioGRID) [PMID 27173435]; SCRIB (BioGRID) [PMID 33961781]; SF3A3 (BioGRID) [PMID 26344197]; SFN (IntAct/BioGRID) [PMID 15778465]; SH3BP4 (IntAct/BioGRID) [PMID 27173435]; SH3PXD2A (IntAct/BioGRID) [PMID 27173435]; SIPA1L1 (IntAct/BioGRID) [PMID 27173435]; SIRT7 (BioGRID) [PMID 22586326]; SNRNP70 (BioGRID) [PMID 29802200]; SNRPA (BioGRID) [PMID 35271311]; SNRPB (BioGRID) [PMID 35271311].
ZNF638 interacts with SNRPC (BioGRID) [PMID 35271311]; SNW1 (IntAct/BioGRID) [PMID 20467437]; SOX2 (BioGRID) [PMID 34732716]; SP7 (IntAct/BioGRID) [PMID 35140242]; SPP1 (BioGRID) [PMID 22779921]; SREBF1 (BioGRID) [PMID 33040080]; SRGAP2 (IntAct/BioGRID) [PMID 27173435]; SRPK2 (IntAct/BioGRID) [PMID 32707033, 33961781]; SRPK3 (BioGRID) [PMID 33961781]; SRRM1 (BioGRID) [PMID 16159877]; SRSF12 (IntAct/BioGRID) [PMID 27173435]; SRSF4 (BioGRID) [PMID 33961781]; SRSF6 (BioGRID) [PMID 33961781]; SRSF7 (BioGRID) [PMID 33961781]; SSRP1 (BioGRID) [PMID 35271311]; SSU72 (IntAct/BioGRID) [PMID 27880917]; STARD13 (IntAct/BioGRID) [PMID 27173435]; SUMO2 (BioGRID) [PMID 32786267]; SUZ12 (BioGRID) [PMID 27634302]; SYDE1 (IntAct/BioGRID) [PMID 27173435]; TBC1D25 (IntAct/BioGRID) [PMID 27173435]; TERF2IP (BioGRID) [PMID 34079125]; TESK2 (IntAct/BioGRID) [PMID 27173435]; TFPT (BioGRID) [PMID 33961781]; TIAM1 (IntAct/BioGRID) [PMID 27173435].
ZNF638 interacts with TIPARP (BioGRID) [PMID 35439318]; TNFRSF13B (IntAct/BioGRID) [PMID 28514442, 33961781]; TNIP2 (BioGRID) [PMID 27609421]; TNPO3 (BioGRID) [PMID 35271311]; TOP1 (BioGRID) [PMID 35271311]; TRIM67 (BioGRID) [PMID 36215168]; USP21 (IntAct/BioGRID) [PMID 27173435]; USP7 (BioGRID) [PMID 33040080]; VIRMA (BioGRID) [PMID 29507755]; WASL (BioGRID) [PMID 22939629]; WWP1 (IntAct/BioGRID/HPRD) [PMID 16189514]; WWP2 (BioGRID) [PMID 31048545]; XRCC6 (BioGRID) [PMID 30585729]; YWHAB (IntAct/BioGRID) [PMID 28514442, 33961781, 35271311]; YWHAE (BioGRID) [PMID 35271311]; YWHAG (IntAct/BioGRID) [PMID 17353931, 28514442, 33961781, 35271311]; YWHAH (IntAct/BioGRID) [PMID 28514442, 33961781, 35271311]; YWHAQ (IntAct/BioGRID) [PMID 28514442, 33961781]; YWHAZ (BioGRID) [PMID 35271311]; YY1 (BioGRID) [PMID 22939629]; ZBTB21 (IntAct/BioGRID) [PMID 27173435]; ZC3H10 (BioGRID) [PMID 33961781]; ZC3H7B (IntAct/BioGRID) [PMID 30021884]; ZNF24 (IntAct) [PMID 20195357]; ZNF385C (BioGRID) [PMID 33961781].
ZNF638 interacts with ZNF524 (BioGRID) [PMID 33961781]; ZNF668 (BioGRID) [PMID 33961781]; ZRANB1 (BioGRID) [PMID 35944360].